# Macrophage, Striatum

Organism: Mus musculus
Source: CellMarker 2.0
Tissue: Striatum
Condition: normal

Marker genes (1):
- Cd68 (CD68 antigen): review (PMID 34937562)

Cell Ontology: CL:0000235
Papers: Diet-induced weight loss in obese/diabetic mice normalizes glucose metabolism and promotes functional recovery after stroke. Cardiovascular diabetology 2021 (PMID 34937562)
